response to muscle stretch
Danio rerio, Gene Ontology annotations

Any process that results in a change in state or activity of a cell or an organism (in terms of movement, secretion, enzyme production, gene expression, etc.) as a result of a myofibril being extended beyond its slack length.

Identifier: GO:0035994
Parent terms: is a response to mechanical stimulus
Child terms with annotated genes: detection of muscle stretch (1)
Aspect: biological process
Evidence codes: IMP mutant phenotype

Genes annotated directly (1):
- csrp3 (cysteine and glycine rich protein 3): acts upstream of or within, IMP PMID:30826063

Further genes annotated to more specific terms (1):
tcap
